SMARCC2
Homo sapiens, miEAA, NPInter mature

microRNAs (42):
hsa-miR-920 hsa-miR-3132 hsa-miR-1289 hsa-miR-520c-3p hsa-miR-615-3p hsa-miR-578 hsa-miR-665 hsa-miR-154-3p hsa-miR-2114-3p hsa-miR-520d-3p hsa-miR-657 hsa-miR-185-3p hsa-miR-4308 hsa-miR-302b-3p hsa-miR-302c-3p hsa-miR-4306 hsa-miR-3150a-3p hsa-miR-520f-3p hsa-miR-520a-3p hsa-miR-30c-1-3p hsa-miR-556-3p hsa-miR-4297 hsa-miR-520b-3p hsa-miR-361-3p hsa-miR-942-5p
hsa-miR-373-3p hsa-miR-4300 hsa-miR-302a-3p hsa-miR-302d-3p hsa-miR-30c-2-3p hsa-miR-129-5p hsa-miR-4287 hsa-miR-140-3p hsa-miR-483-3p hsa-miR-186-3p hsa-miR-3175 hsa-miR-520e-3p hsa-miR-2355-5p hsa-miR-616-3p hsa-miR-205-3p hsa-miR-3154 hsa-miR-372-3p
